Disease: Hereditary myopathy with early respiratory failure
Species: Homo sapiens
Database: Orphanet rare diseases and associated genes
Description: A rare genetic neuromuscular disease characterized by adult onset of slowly progressive distal and/or proximal muscle weakness in the upper and lower extremities, and early involvement of respiratory muscles leading to respiratory failure. Additional features are neck flexor weakness, foot extensor weakness, and, in rare cases, mildly impaired cardiac function. Muscle biopsy shows eosinophilic myofibrillar inclusions referred to as cytoplasmic bodies, as well as fiber size variation, increased internal nuclei and connective tissue, fiber splitting, and rimmed vacuoles.
Identifier: ORPHA:178464
Parent terms: is a Progressive muscular dystrophy; is a Inclusion myopathy; is a Qualitative or quantitative defects of titin

Associated genes (1):
- TTN (titin): disease-causing germline mutation(s), PMID:24575448
